Tyrosine-protein kinase ABL1 (ABL)
Therapeutic Target Database, successful target

Gene: ABL1
Synonyms: p150; Proto-oncogene tyrosine-protein kinase ABL1; Proto-oncogene c-Abl; JTK7; C-ABL; Abl; Abelson tyrosine-protein kinase 1; Abelson murine leukemia viral oncogene homolog 1
Class: Kinase
EC number: EC 2.7.10.2
Function: Coordinates actin remodeling through tyrosine phosphorylation of proteins controlling cytoskeleton dynamics like WASF3 (involved in branch formation); ANXA1 (involved in membrane anchoring); DBN1, DBNL, CTTN, RAPH1 and ENAH (involved in signaling); or MAPT and PXN (microtubule-binding proteins). Phosphorylation of WASF3 is critical for the stimulation of lamellipodia formation and cell migration. Involved in the regulation of cell adhesion and motility through phosphorylation of key regulators of these processes such as BCAR1, CRK, CRKL, DOK1, EFS or NEDD9. Phosphorylates multiple receptor tyrosine kinases and more particularly promotes endocytosis of EGFR, facilitates the formation of neuromuscular synapses through MUSK, inhibits PDGFRB-mediated chemotaxis and modulates the endocytosis of activated B-cell receptor complexes. Other substrates which are involved in endocytosis regulation are the caveolin (CAV1) and RIN1. Moreover, ABL1 regulates the CBL family of ubiquitin ligases that drive receptor down-regulation and actin remodeling. Phosphorylation of CBL leads to increased EGFR stability. Involved in late-stage autophagy by regulating positively the trafficking and function of lysosomal components. ABL1 targets to mitochondria in response to oxidative stress and thereby mediates mitochondrial dysfunction and cell death. In response to oxidative stress, phosphorylates serine/threonine kinase PRKD2 at 'Tyr-717'. ABL1 is also translocated in the nucleus where it has DNA-binding activity and is involved in DNA-damage response and apoptosis. Many substrates are known mediators of DNA repair: DDB1, DDB2, ERCC3, ERCC6, RAD9A, RAD51, RAD52 or WRN. Activates the proapoptotic pathway when the DNA damage is too severe to be repaired. Phosphorylates TP73, a primary regulator for this type of damage-induced apoptosis. Phosphorylates the caspase CASP9 on 'Tyr-153' and regulates its processing in the apoptotic response to DNA damage. Phosphorylates PSMA7 that leads to an inhibition of proteasomal activity and cell cycle transition blocks. ABL1 acts also as a regulator of multiple pathological signaling cascades during infection. Several known tyrosine-phosphorylated microbial proteins have been identified as ABL1 substrates. This is the case of A36R of Vaccinia virus, Tir (translocated intimin receptor) of pathogenic E. coli and possibly Citrobacter, CagA (cytotoxin-associated gene A) of H. pylori, or AnkA (ankyrin repeat-containing protein A) of A. phagocytophilum. Pathogens can highjack ABL1 kinase signaling to reorganize the host actin cytoskeleton for multiple purposes, like facilitating intracellular movement and host cell exit. Finally, functions as its own regulator through autocatalytic activity as well as through phosphorylation of its inhibitor, ABI1. Regulates T-cell differentiation in a TBX21-dependent manner. Phosphorylates TBX21 on tyrosine residues leading to an enhancement of its transcriptional activator activity. Non-receptor tyrosine-protein kinase that plays a role in many key processes linked to cell growth and survival such as cytoskeleton remodeling in response to extracellular stimuli, cell motility and adhesion, receptor endocytosis, autophagy, DNA damage response and apoptosis.

Drugs by highest clinical status
Approved: Adenosine triphosphate (inhibitor); Bosutinib (inhibitor); SKI-758 (inhibitor); Ponatinib (modulator)
Phase 2: Flumatinib (inhibitor); Saracatinib (modulator)
Phase 1/2: DCC-2036 (modulator)
Phase 1: IkT-148009; KW-2449; ISIS-CRP (inhibitor)
Patented: PMID25656651-Compound-34c (inhibitor); Azaindole derivative 2 (inhibitor); PMID25656651-Compound-34a (inhibitor); Indol-5-ol derivative 1 (inhibitor); PMID25656651-Compound-33b (inhibitor); PMID25656651-Compound-34b (inhibitor); 6,6-fused nitrogenous heterocyclic compound 1 (inhibitor); 6,6-fused nitrogenous heterocyclic compound 2 (inhibitor); PMID25656651-Compound-28b (inhibitor); PMID25656651-Compound-33a (inhibitor); PMID25656651-Compound-28a (inhibitor); Azaindole derivative 1 (inhibitor); 6,6-fused nitrogenous heterocyclic compound 3 (inhibitor); PMID25656651-Compound-46 (inhibitor); PMID25656651-Compound-42 (inhibitor); PMID27774824-Compound-Figure9Example2up (inhibitor); PMID27774824-Compound-Figure9Example2down (inhibitor)
Preclinical: MC-2001 (inhibitor)
Investigative: BAS-0338876 (inhibitor); BAS-00387328 (inhibitor); BAS-00387347 (inhibitor); [1,1':2',1'']-terphenyl-4,3'',5''-triol (inhibitor); BAS-00387275 (inhibitor); BAS-00672722 (inhibitor); BAS-0338872 (inhibitor); BAS-09534324 (inhibitor); AP-24226 (inhibitor); BAS-01373578 (inhibitor); TRISMETHOXYRESVERATROL (inhibitor); Bis-(5-hydroxy-1H-indol-2-yl)-methanone (inhibitor); JNJ-10198409 (inhibitor); PD-0173956 (inhibitor); TG-100435 (inhibitor); PD-0166326 (inhibitor); MYRISTIC ACID (inhibitor); 4-[(3,5-diamino-1H-pyrazol-4-yl)diazenyl]phenol (inhibitor)
